# abnormality of forebrain morphology

Organism: Homo sapiens
Source: Harmonizome dataset GWASdb SNP-Phenotype Associations
Set type: phenotype
Association: gene-phenotype associations by manual GWAS curation
Measurement: genetic association by data aggregation from genome-wide association and other genetic association studies

An abnormality of the forebrain, which has as its parts the telencephalon, diencephalon, lateral ventricles and third ventricle. (Human Phenotype Ontology, HP_0100547)

Genes (253):
HLA-DRA, NOTCH4, HLA-DPA1, WNT16, FAM3C, TRIM65, GMDS, TNPO3, STAT4, LOC100128714, TRIM47, SOX5, PSORS1C1, CPED1, AGER, TNXB, CD247, GNL3, TNIP1, GPCPD1, HLA-DPB1, WBP2, SETBP1, NPAS3, HSPA1L,
WDR41, WHR1, HLA-DQB2, PDCD11, MSH5, GRB10, TSBP1, ADAMTS9-AS2, ADAMTS18, PRRC2A, FBF1, EPS15L1, FTO, CAMK2D, MRPL38, NT5C2, PMF1, UNC13D, COL25A1, CRBN, LPP, OPCML, MTHFD1, PTGDR, CDH18,
DYSF, ACOX1, KIAA1549, AMZ2P1, CALHM1, CYP4Z2P, SMAD3, SYN2, PRDM16, TRPM1, CNDP2, DGKQ, RBMS3, ASAP1, PPP1R36, ZNF423, CNNM2, CHL1, LEPROTL1, SLIT3, FOXP2, CYP4B1, XPNPEP1, ITGA9, GALNT17,
PITRM1, CNTNAP2, CACNA2D1, PDZD2, LRRC4C, IGSF21, KIRREL3, LOC285692, DNAH9, LOC100288728, DHX57, GEMIN6, MAP3K1, APBB2, SLC25A44, GNG12, RBFOX1, ICA1L, GNA13, GLRX3, KCNK2, NCOA2, SFSWAP, CALCRL, PPM1H,
MYO7B, FHOD3, TRIM67, PTPRZ1, ARMC9, PCGF6, TSPAN16, RNF144B, IRAK2, MYO6, NOL10, PRKAB1, CHODL, FHIT, ERCC6, COLGALT2, SH3PXD2A, C1QB, SRSF7, LRRTM4, CARF, SUSD3, CADPS2, AK9, FBXO32,
LOC100505841, HPGDS, EFEMP1, GALM, WASF3, RHBDD1, SEMA6D, LRFN2, PMEL, LIMS2, IL21R, ADAMTS16, DOK6, PPP1R16B, CARS1, STX8, LOC646730, KDM4C, CDH13, IL12RB2, EEPD1, UNQ6494, TEX41, SLC35F3, BAZ1A,
CCDC7, CD226, SLC8B1, TPCN1, NAP1L4, PLCB1, FRMD4A, AGBL1, GPC5, LIMCH1, TAFA2, ACADSB, FGD4, ITGB1, BCKDHB, SOBP, FCHSD2, ESRRG, NUDT1, PIK3C2G, TET3, ENOX1, CCDC125, PRKG1, SERINC5,
CDK14, RAB20, CELSR1, BIN1, ERC2, NEB, MFSD12, LGALS9, LRP1B, CACNB2, ZNF264, RIF1, LSP1, CDK2, TSEN15, ANKRD33B, MACROD2, RORA, LRIG1, HS6ST3, COBL, DLGAP1, MGST2, TCERG1L, ARK2C,
XKR4, MEIS2, TGFBR3, DOCK1, ZFYVE28, DPP10, ADCY2, SHISA6, SLC9A2, TENM4, OR1D2, CTBP2, CORIN, MYOC, ACSL1, RMDN2, LNX1, DMGDH, FLJ40288, CCDC60, SYN3, ZC3H6, DHX29, DACH1, TSPOAP1,
TTLL9, SPAG16, SDK1, RAB5B, KLB, CCDC102B, ZNF804A, SH3BP1, TMEM181, MSRA, DAP, DNAH5, PTPRM, DTNB, SENP7, GLB1, ACSM5, CCDC40, PTCH1, PSMC5, FBXO10, FTSJ3, SGPP2, FBXO5, SACM1L,
PDE11A, EFCAB11, NFIB

Link: http://jjwanglab.org/gwasdb/gwasdb2/gwasdb2/go_trait/HP:0100547
